Organism: Homo sapiens
Source: Harmonizome dataset ENCODE Histone Modification Site Profiles (part 1 of 2)
Set type: histone modification site profile
Association: gene-histone modification site profile associations by modification of histone near gene in cell line
Measurement: histone DNA-binding by ChIP-seq

Genes (3756):
SNORD35A, ELOC, MIR4769, LRPPRC, SNORD116-23, GABARAPL1, IKZF1, MIR3671, KLHL28, GPRIN1, RPS15A, MAP3K8, MIR3136, CLK1, RRM2, EBF2, EPPK1, RSRC2, MIR449C, RPH3A, EIF5A2, GAREM2, NSFL1C, FOXB1, MIR105-2,
DCAF15, RIOK3, LOC100506083, NUP210P1, BICDL3P, ANKRD37, LDOC1, MAST2, PRICKLE1, MIR451A, NUDT11, TMEM201, MIR664A, ZNF213, MIR5095, GRIN2C, MCM3AP-AS1, AGO3, GSX2, RPL24, PRDX5, SENP8, B4GALT2, ZNF804B, SNORA57,
SOX3, SLC6A1, RSPO2, TAF10, CCDC107, NUP85, PRKD1, SPECC1L, RPS20, JUN, TFAP2D, NKAIN1, PTGER4, FBLL1, GRK5, FGF18, ATAD5, DNAJC18, MRPS2, MYL9, GUCY1B2, HP1BP3, APEX1, SNORA62, FTH1,
ADM, MFAP4, VMA22, DNAJA1, GRAMD1A, MIR30E, MIR4479, PIGZ, TNRC18, CCDC85A, TIAM1, CACNA1D, SENP2, DNAJC25-GNG10, NPAS1, B3GAT2, RCAN1, TCF24, SF3B3, RPUSD1, HYPK, ZIC3, ZFPM2, H3C7, KL,
ASAP3, TNFAIP2, SLC16A6, PPME1, UBTD1, KAT6B, MIR1251, RPS25, WDTC1, KCNH7, ZNF761, ZNF510, SDHAF1, YJEFN3, OGA, ATP5PO, ZC3H3, UPK3A, ANKRD34C, DEF8, H1-10, RAB27A, BICDL1, H4C16, GSTO1,
TAS2R46, ZC3H10, LENG1, COPB2, ADGRG3, GNRH2, RNF138, C1orf115, LMF1, ADAMTS17, CDC27, PARM1, LDLR, CADM2, SH3PXD2A, UBE2Q1, DOCK11, ITGB1BP2, CRMA, ADPRS, FAM76B, IL17RD, JMJD7, KIF20A, CHAF1A,
FZR1, TFIP11, L1CAM, CYFIP2, MIR1256, CAPN5, PLEKHA3, ATG16L1, TADA1, RAB5B, MIR4531, MIR4766, TSPAN5, MIR101-2, SNORA31, RAD54L, UBC, RBL2, ABHD14A, MIR4521, FRMD4B, LYPD1, ZNF184, WDR74, GPR153,
SYS1, SSTR2, SLC12A2, PLXNA4, RASSF10, MIR4656, TEKTIP1, ZNF34, SRP19, BSX, SLC35E4, UTP14C, C2CD4B, RPL27, DBI, CLEC14A, GREB1, PSKH1, TUBB2B, LSM11, WBP11, PMS2P3, NFAM1, CLDN6, ZNF256,
DES, ACTL10, STMN2, MED13, SNORD38B, SCARNA13, CPNE4, KCNJ12, RAPGEF2, TNR, JAK2, PACS1, WNT2, RAB3GAP1, MAN2C1, UPF3A, DDX19A, MIR4774, CEMP1, WDR48, NTSR1, CADM3, SLC6A18, E2F6, PRDM12,
BFAR, SGCZ, TMSB10, ENY2, NGDN, RIPOR1, USP38, CRK, NTN1, SMU1, BMP8B, ENTPD6, ANKDD1A, ZNF814, LINC00310, MIR144, RPS10, PHOSPHO1, AJM1, CLXN, ISG20, AP4B1, NPTXR, BMERB1, PLEC,
KLHL1, INSR, SNRK, UBE2F, WNT8A, FREY1, MAK16, H4C9, SNORD46, TMEM95, MIR4253, MAPKBP1, ST8SIA5, DYNC1H1, QSOX1, DLGAP5, ADAMTSL3, TAS1R3, H3C8, DESI1, ORC2, HTT-AS, NRIP1, ACTN2, SNORA71A,
MIR186, TEX26, GABARAPL2, PJVK, GXYLT1, PLEKHN1, DLGAP4, ENTREP2, NDST2, HPCAL1, TMED8, MIR4699, NOLC1, PYCARD, SNORA37, UQCRBP1, SNORA5A, ZNF26, CYSRT1, FGF9, ASCC1, UBAC1, NMB, MTMR14, TFG,
FEZF1, LSR, RELN, TBX18, TGIF2, CTSB, CDC42BPB, SNORD73A, TMTC4, ARRB2, TTTY13, PLK5, VIPAS39, MIR181D, DPP8, CALY, SPTAN1, MRPL41, ACVR2B, TMEM45B, MLLT6, PHF1, HIVEP3, PPP3CB, TMEM121,
NKIRAS1, APPL1, SNORD1A, KCTD20, NOL10, MIR105-1, NPLOC4, MIR150, DHX8, IFNAR2, EFR3A, BSND, ITGA4, SETD1A, SECTM1, PLAGL1, HECTD2, PLCL1, STX5, LOC100288778, PRDX1, GAS7, SCUBE2, SLC33A1, COX14,
ANXA2R, EGFLAM, TARDBP, SNORA17A, PMM2, IPPK, GOT1, TMEM186, CACNG2, ABCA11P, CLDN11, ACAT2, OPRM1, DYRK1B, RFC1, CDKN1B, ATP6V0D1, IL1RAP, SYNE1, MOAP1, SDCBP2, CTXN2, NKX2-2, GGA3, SPHKAP,
CHST1, DFFB, SEMA4G, LHX9, MIR4706, MAB21L2, POLR2B, SNORA1, CREB1, DFFA, IQCB1, FKBP2, AANAT, GAL3ST4, UEVLD, STK17B, SNORA72, RPUSD2, AP3S1, PIN1, MIR3913-2, MIR101-1, RPL22L1, KYAT1, MIR4426,
UBOX5, ZFP62, PRKCQ, MAPKAPK5-AS1, RND1, NLGN3, TSHZ3, TRIM13, LRTOMT, STUM, SYPL2, TARBP2, NDUFA1, CTU1, H2BC17, MIR620, ESYT2, SLC35A2, RUNDC3A, HRK, SNORD91B, CELSR1, MIR708, SEMA6D, GAD1,
COX8A, SLC40A1, ARL15, H3-4, RALB, AHSA1, GALNS, MAP3K14, MIR937, AVIL, ZNF252P-AS1, OBSL1, VIPR2, ACER3, CCDC92, NEUROD1, SACM1L, ZNF638, ATPAF2, CTSV, RSPO1, SHLD2, ITPKC, H2AC17, ABT1,
ITIH5, MIF4GD, ZC3HAV1L, SLC10A3, RASGEF1C, SNORD33, SUDS3, MGAT4A, AQP11, CD70, FEN1, SNHG15, F11R, LRRC8A, ZNF415, FBXL9P, CSMD3, LOC730668, ARHGAP5-AS1, PANK1, FIBCD1, PTCH1, SHBG, SNORD50B, WNT7B,
SORCS2, CMTM3, PRDX2, SNRPG, NCAM2, LYAR, BEAN1, STC1, THBS2, AK5, DOCK7, C10orf95, C1QTNF4, NKX6-3, RPS16, C6orf120, RPGRIP1L, GBF1, COA4, HPD, ATP5PB, ATP8B3, DOC2A, LOC100287042, MRPS7,
TOR1A, CIC, AGGF1, FOXE1, GATD1, NDUFAF8, DACT1, PRTG, SCRT1, SEC24A, MRPS22, SLC35F3, DKK1, APH1A, ZHX1-C8orf76, DIAPH1, NCAM1, BACE1-AS, SLC35F4, OPRL1, HIGD1A, IDO1, CSMD1, MIR3665, TLL1,
PYGM, SHROOM1, LOC643923, PRLHR, MAF1, THEMIS2, ADHFE1, TMEM183A, UQCRFS1, LRRC10B, ATG2A, FOXJ1, GOSR2, PI4K2A, RAB30, PPP1R7, CYP1B1, DACT2, G6PD, MIR148B, IGFBP1, PXT1, ANKZF1, RNF113A, ACTN3,
YME1L1, RARS2, LONRF3, SETX, PCDH10, PLEKHH3, PIERCE1, CHAC1, PKMYT1, NAGK, CBX5, MITF, KLHL17, CRNDE, WSCD2, SLEAR, KRTCAP3, ANKRD33B, TMED2, FOXM1, MIR4658, LHX5, MAP6, WSB2, MIR362,
MGAT5B, CDC26, SNORD1C, INA, PRR5, ANKRD30BL, FASTKD1, GGN, ARL10, SV2B, MIR140, ZNF841, ANKFY1, GDAP2, EIF3G, H1-0, WIPF1, MYCL, LAS1L, CACNA2D2, MIR3648-1, CREB3L2, COG3, CCNF, MLF2,
PLXNA3, SGSM2, TTTY15, DCAF13, GGCT, USP32, ACSL1, MRTFA, PURG, ARPC5L, WHAMM, TAF5L, CGRRF1, MEIS3, PDGFC, LINC02878, GRIK1, SYAP1, SNORA51, PPIL4, PDXDC1, SORBS3, PLCH1, ZNF701, PAG1,
PTCHD1, KLF10, SLC30A4, ZFAS1, CDC37, NSG2, CBR1, ZNF138, PRUNE2, KCNA4, DUS2, IRF2BP1, GFER, KCNC3, BICD1, ASTN2, C17orf58, SDC4, CDC34, PARP4, UBE2M, ADAM1A, PSMD6, REEP1, PHF24,
SLC27A2, CCNA2, LRRN4, TICRR, PDGFRA, YAF2, ATP6AP2, SNORD48, CLK2, ABL2, PAQR4, MESP1, FBXL8, PEX6, HEXB, PCSK1, MYO16, LOC100132891, ARF6, PLD2, BCL7B, USP48, HACL2, NKX1-2, MIR4635,
SH3BGR, MIR4263, WNT10B, VSIG10, MFAP3L, HMGN2, SRCIN1, LMO1, ARHGAP27P1, SNORD5, SHISA2, DCAF10, RSRP1, CHD3, GPR37, CLTB, NPPC, NEFL, LINC00311, H3C4, MKI67, GPR22, THRB, C4orf46, POLR1B,
JCAD, TDRD7, RPS13, RUSC1-AS1, MIR1266, SHANK3, SLIRP, MPST, DUSP1, ALKBH5, MLNR, CACNG3, SEMA4F, SNORD62A, RNF8, MAZ, MED12, MLLT10P1, PRKY, CBR3, ELMOD1, KLF6, ASCL1, MIR22HG, PABIR1,
KLHL29, NGF, CCT2, FRMPD1, LOC100129518, CRLF1, PLCD3, ABHD14A-ACY1, FZD4, EME1, HPDL, HACD3, AKAIN1, MOB1B, SCNN1G, AARS2, ISM2, BEND4, DDIAS, MCEE, FAT4, SIRPA, FAM124A, GTPBP6, GNG13,
SLC25A4, SLC30A5, MIR4434, DRD1, MIR106A, EIF4B, NELL1, ZNF397, FNDC4, TMEM60, CATSPERZ, MED8, ASPHD2, SNORD56B, FAM110C, RTL8A, MIR4281, LOC641367, RTKN, TAF6, STARD5, ST3GAL1, PHB1, SH3GLB1, FSCN1,
WDFY2, PCID2, EIF3D, ADAMTS7, PPM1D, CCNA1, GCH1, TAB3, MIR3169, LOC653160, NTN3, COL4A6, CDC20, NIPA1, RBCK1, CIART, SGMS2, OSBPL3, SRP54, ZNF251, FSTL4, TENT5C, PET100, HERC1, DLX6,
SLC32A1, MIR766, MIR106B, CNP, NXNL2, MIR429, DBX1, HSPA5, SLC26A10P, GYG2P1, IRS4, UQCRQ, KANK2, AACS, ATP8B2, FAU, LOC100287944, STX4, PRPH, MIR212, COX6A1, FAR1, SH2D5, CAMSAP3, GDE1,
EID1, LOC729911, PPP6C, TOMM34, TAF3, CDNF, MIR7-3, TUBB2A, ADCY2, LAMTOR2, UBL5, MKRN1, ZXDC, CDK16, ABLIM2, PDZRN4, FAM184B, IGSF3, AARSD1, DNAJB1, RBM8A, SOX11, GABPB1, TSNAX-DISC1, DKK2,
KANSL3, CNN1, ELOVL4, RAB3A, C1orf52, KCNA1, EEF1G, ZBTB1, ZFHX4, ZSCAN10, UNG, MIR3687-1, SUMF2, URB2, RAMAC, HS3ST3B1, PIGM, LOC100130899, C8G, LAMA5, RNF4, RAB1B, PLLP, ADSS1, RBM6,
SLC66A2, VCP, SLC6A2, TSEN34, RETREG2, FZD5, CEP350, SNORD127, RFPL2, TGIF2-RAB5IF, ING5, STK32B, STK40, SIX5, PIEZO2, CUL4A, DENND4B, SNORD81, LIF, EGLN3, SAP18, SLC24A2, PSMD12, STX16-NPEPL1, PEBP1,
USP39, FBXL3, NDUFC1, TATDN1, ZBTB3, H2BC9, COPS5, MIR3188, LCAT, PI4K2B, NR4A3, ZNF674, ZNF436, MBD5, LOC100507462, SPAG6, CDCA5, FTL, SNORD67, MIR363, GABRG3, SUZ12, EFNA5, SNORD100, FAM201A,
FAM110B, MIR501, EFCC1, SCAMP2, PCK2, GREB1L, PLPPR1, TRIP13, COL27A1, ABHD12, GOLM2, LOC100133286, MIR4492, CIRSR, ADAMTS20, HIC1, HNRNPUL2-BSCL2, SPEF1, MIR624, CLSTN2, SERPINE2, CERKL, SNORD18A, ISCU, PIH1D1,
TUBGCP4, DDX6, DCUN1D5, BANP, NAXE, LRP11, LEF1, RANGAP1, APCDD1L, NLGN2, CRYBG1, LOC100131691, ADGRD2, PNN, MIR3656, HOXC13, ORC4, XAB2, ACO1, DUSP2, YY2, RCOR1, NEFH, PQBP1, SNORD1B,
MTERF4, ATP6V1G1, ACAN, MANEAL, FRYL, BCAM, KARS1, TMEM223, FREM3, PPARG, IFITM1, RET, SAC3D1, SNORA69, KIAA2013, MIR135B, PLEKHG5, PAX9, TTC16, NRBP1, SH3GL3, CPXM1, MIR4517, CDK19, ZMYND10,
MTREX, SMIM5, BRWD1, H2BC20P, MYRF, MYO1G, PDCD5, PTPRN2, HIVEP2, TGFBRAP1, TMEM38B, NHEJ1, SIRT7, ATRN, HOXD8, ONECUT2, PUSL1, VDR, MIR4727, MBOAT7, NFIL3, FOS, LINC00597, NAGLU, SHOX,
TUBGCP2, KCND1, OSBPL7, ZAR1, BNIP2, SNAI1, DNAH2, VSX2, LARGE2, STK39, MIR1182, SNED1, DIPK1B, TRIL, ABCB9, KLRG2, SLC20A1, PCDH8, UBB, TMEM208, CAMK2B, FFAR4, ZNF423, MIR1231, RDH5,
ERLIN2, ARHGEF18, HES4, ATL2, ELP2, ACTA1, ATXN8OS, IMPA2, METTL5, TTBK2, TMTC2, ACOT7, SEMA6B, MNT, ASPDH, TCF25, RPS7, PSME3IP1, TECPR1, SERINC4, KCNA3, LOC284395, TMEM176A, SPON1, HPSE2,
KLF3, LDHA, SERGEF, TMEM150A, PRR35, RPL12, MIR1257, NUP210, DEPDC4, PIP4K2C, LPAR1, P4HB, KCNK17, COXFA4L3, SLCO5A1, TRIP11, LRRC38, HSF4, TMOD1, FGF5, CDCA2, HUNK, SOWAHA, DEPDC1B, DGCR6L,
NUDT8, RAB33B, ARIH1, NAGS, B3GNT8, NR2E1, FOXN4, ZBED4, H3-3B, VHL, MRPL32, PLEKHA8, KIF13A, COL5A3, ZNF14, JPT2, MIR4783, TWSG1, DBH, STAC2, CIRBP, H2AC21, KLC3, EYA4, OIP5,
SNORD87, GPR12, NFYA, WASF2, SMYD5, PM20D2, SNORA33, ACHE, NKX2-3, SNORD58A, TOP2A, CDK6, SYS1-DBNDD2, LINC00852, UBAC2, KLF5, CEP76, TWIST1, PRKCE, ANKH, SNCB, ARCN1, RPL4, TMEM74, DOK1,
SNORD116-1, INHA, RPS15, OSR1, ADCK5, DSEL, WBP1L, ASMT, MIR302A, TBXT, ABCD3, ELF4, CES2, MIR20B, ANKRD49, PAPSS1, ATG4B, GALNT17, FBN2, ALX1, TLE1, SNORA40, GIPR, ELOVL7, RPL19,
RPS10-NUDT3, TTLL7, GPAT3, PEX1, SNORA17B, TGFB1, MICAL2, TRABD, SCARNA18, MIR302D, DRAP1, OARD1, SLC25A3, HTATSF1, TMED5, PRPF31, DOCK10, RPL14, PTPN6, VTI1B, REEP3, CBY1, TOMM40, DACT3, PTPN23,
CRHBP, ZNF282, SNORD52, BCAT2, RBM20, SSR2, ZSWIM5, VASH2, RPS8, ARHGAP20, MIR128-2, UVRAG, UBAP2, PLCB3, PLPP4, SEMA3B, MIER3, WNT3, TAOK1, NIM1K, PLEKHF2, MCU, GRIA2, OTOP3, LOC100129534,
LINC00235, SFXN5, ASL, CSNK1G1, RBP5, PPP2R2C, ALG12, PSME2, TMEM198, KAT7, TBX4, MIR4732, COQ2, MIR4475, ZNF250, NAA15, IL10RB, SBNO1, PITX2, TTC9C, ALDH18A1, NOA1, ADRA2C, GPR180, NCOR1,
GRIK5, CD47, NARF, MYH6, NOC2L, NECAB2, MIR3132, GUCY1A1, ATP8B1, KAT8, SNORD111, FAM110D, GJB2, NMNAT2, RPL22, SNORD117, MIR4292, LOC392232, ACO2, RTN2, C9orf43, PTPRJ, LINC00473, COG7, BHLHE23,
FOXQ1, PIGF, NMT2, PROSER3, EIF4E1B, BSPRY, CXCL14, MIR647, VSTM2A, GPR26, RBM24, HS3ST2, FGF22, MIR4676, RBMX, PARP3, TIGD6, C19orf47, FUT2BP, CRYL1, DCTPP1, MIR449B, ANKRD2, FXYD6-FXYD2, DCLRE1C,
GSTM3, HS3ST1, CCKBR, UBAC2-AS1, P4HA3, SAMD5, ZDHHC7, EFEMP2, MCTS2, SNORA3A, CEND1, BARX2, ANKRD13A, TRAPPC2, ABHD14B, CYP2U1, CHRNG, MIR26A2, WDR27, GINS4, SLFN5, ADAMTS9-AS2, SIX3, CLP1, CDH7,
MIR3925, MYCN, ARHGEF3, BNC1, MYL12B, FBXL16, AATF, VWA1, EGR2, PRIM2, FNTA, HACL1, NUSAP1, SNAPC2, SNORA11, SHF, LURAP1, NKAIN3, PEX13, CTDNEP1, UXS1, SMIM7, BLVRB, CCDC177, ZNF771,
NOC4L, CAMK2N2, MIR641, PRR18, PAPPA, PPP1R12B, BSN, RPS28, UBE2H, BOLA3, STIM2, NPNT, TTC13, C12orf57, ULBP1, ZNF195, ALK, BCL2L12, TMPRSS6, MIR196B, MIR601, SDHD, GABBR2, TNS2, RAD51,
BRD4, CNIH3, ZDHHC14, PVALEF, ZNF274, SLC6A17, ANO8, ABCA1, SPATA2L, NAA30, CLTCL1, TMEM183BP, PVALB, NFKBIE, ZGRF1, RFX4, SLTM, ZNF592, C21orf58, RIPPLY3, KIF26A, RRP1B, SNORA30, HLA-L, NIT1,
NUP214, CALML6, H2BC7, P2RY2, FGF20, TXNDC12, UBLCP1, TRIM67, SCRIB, FOXS1, CCNB1IP1, NAPG, PPRC1, GYPC, ARHGEF26, ZNF253, TELO2, MIR1179, MRE11, CDC16, XRN1, CHRM5, SLC35H1, MGC12916, SORT1,
ADM2, IGFBP3, SHARPIN, LOC440461, ZNF625, SNORD9, RIN3, FOXB2, ZNF669, MIR4712, CXCL12, SNHG8, SLC25A34, NID1, NIPBL, MAGEF1, CDCA3, UNC13B, ZIC4, SNORA55, RABAC1, RPL8, MAP3K21, CDH1, SMYD2,
RBSN, ELOVL3, NKX2-6, C12orf75, COL12A1, DNAJC3, ASPM, SVEP1, NDFIP1, MEOX2, SLC9A3-OT1, MYCBP, CEP57, H2AC15, SGPP1, TRAPPC1, PTPRA, ISL2, CDKN1C, RAB5IF, PAX5, MYO1C, PNKD, ZNHIT2, GNA11,
CIAO2B, SSPOP, TBX3, MAST1, GLUD1, TRAPPC8, FAM181B, PENK, SLC45A4, DCAF11, ELAC1, SNRPB2, MLXIP, HS3ST6, NOXA1, NDUFA7, NDUFC2, KNDC1, SNORD59B, MYO9A, SUMO2, LINC02913, CLDN9, PRDM16, GJB6,
SLC38A6, GPX2, WDR77, TSFM, C1QL1, SEZ6L2, FRMPD4, SAMD1, OXTR, TSPAN33, RIC8B, GJD2, CD24, ZNF549, MYO10, SOD2, RCL1, DDX28, MIR181C, LINC02716, TMEM132C, SUSD3, PDK3, CADM4, THOP1,
NUP54, RNF34, MARS1, GHSR, FCHO1, IPO4, FBXO44, ESPL1, CD2BP2, GTF2IRD1, INPP4B, KCNS3, NR2C2AP, SNORD121B, PTCHD4, PIAS2, LIX1L, MIR1253, SNORD59A, PAIP2B, CYP24A1, HCN1, DOP1B, CTNNBIP1, RUFY1,
TMEM184B, TET2, TSPAN4, TOMM20, LOC493754, FPGS, CNTROB, ERVFRD-1, LINC01551, VPS37B, TESK2, TAF1C, KCNK13, THAP4, DLG3, PPP1R14B, KDM5A, GPR149, GOLGA7B, THBD, CYCS, APPBP2, CDK5R1, TCEAL1, PSEN1,
PPCDC, MIR3655, NPR3, FBH1, TXNDC16, TUBB1, PLCE1, WNK3, PGBD5, RSPH1, EMG1, H2BC11, ZCCHC2, PIMREG, SERP1, MEF2B, PLRG1, REXO1, LOC646862, PJA2, MPP1, MIGA2, CNNM3, RTEL1, KCTD9,
ATRX, BMP6, MAPK6, C1orf74, SMC1A, PCNT, CRACR2B, TP53INP1, WDR59, TSSK3, HES1, TEAD4, TRAFD1, POU4F2, ZNF784, SLC39A6, ZNF552, DMWD, TUBA1A, TMC6, PLPBP, L2HGDH, CRTAP, SNORA9, RPP25,
DCLK2, FGFRL1, DNAJC11, EXOSC4, HAUS6, SNHG32, SCG5, TINF2, COBLL1, MYO9B, FDX1, TCP11L2, TMEM126B, MYRIP, COQ8B, BLOC1S4, PPP1R3D, DGKG, ALKAL1, KLF14, METTL2B, ADAMTS18, CARD19, PCYOX1, GREM1,
ARSA, ADD1, AAMP, DDX31, MIR1827, DMAC2L, TAS2R30, SNORD55, C12orf60, MAP3K9, NNAT, UBL4A, MIR375, C8orf44, PRRX1, ERBIN, EOMES, TMEM260, SCRG1, SCGN, ZC3H12A, POLD1, SPAG1, RAN, DMRTA2,
FLYWCH1, FRAT1, HTT, ESX1, ETHE1, NFKBIA, TRIAP1, SLC17A7, SYNPR, LOC283335, ZWILCH, ATP6V1C2, RPS3A, ITGA8, CDK18, NUP155, C11orf87, RC3H2, SLC2A4RG, SNORA44, LARP1B, RUFY2, ACBD4, ADGRB1, KIAA0232,
MIR4634, TOMM6, IK, FBXO21, HAUS7, CRTC2, EDEM1, SNORA2B, DCLRE1B, SNORD138, RPL34, MIR137, ZNF550, MTM1, CDX2, FOXD1, SH3KBP1, SNORD8, THUMPD1, SLC52A2, GPR139, EVA1B, COP1, LOC100130987, FBXL15,
SH3BGRL3, HLA-E, TRIR, HS3ST3A1, SLC25A11, SYTL1, MIR548C, SYT5, TIMM17B, MSANTD3, RALGAPB, FNDC5, FAM111B, GFRA1, DNMT1, CLHC1, RPL41, NR1H2, RAET1G, FITM2, SCAF1, RHPN2, RPRM, CRIPT, TMEM158,
KPNA6, LIPG, EMX2, MICAL3, SLITRK1, TMC4, CDH8, SARM1, CHMP1B, SAXO4, TMEM248, FAM163B, ARHGAP24, DPY19L3, AFTPH, RNF167, POP4, USP54, SZT2, UBE2C, PAX1, PHB2, ARV1, H4C8, LGI3,
PURB, LOC643542, SNORD66, GNAI3, H2AC25, CDK17, RIMS2, SMCR5, PRKCB, CDH6, EDF1, NKRF, UROD, FLJ36777, MYH11, GNG8, TMEM121B, MAPT, WNT6, OSTF1, TSPAN15, H1-10-AS1, TRADD, MT1DP, GLB1,
NTMT2, XRCC2, LRRFIP2, NOG, FBXO22, LENG9, GTPBP4, SLC9A3, MIR4754, EXOSC7, ORC6, DHCR7, SPATA2, RUNDC1, POLR2L, SLC16A10, HHIP, LRP2, NFIX, TBX21, SLC25A5-AS1, MATCAP1, PCYT1A, LGR5, MIR767,
AMER2, HLCS, OSBP, GLDN, HADHB, MIR3939, SNORA24, SART3, PRDM6, FN3KRP, MIR4646, UBA5, TRAPPC10, KLHL20, NFATC2, FZD10, KNTC1, MAPKAPK5, MIR4746, TRAPPC2L, L3HYPDH, ZFAND2A, POLR3H, ABCD1, FNBP1,
DDAH1, GAB2, POP7, KALRN, IRX2, MIR4670, ICAM5, GADD45B, C3orf80, TMEM54, EPHB6, UBA3, SMG5, SNX25, PPP1R14C, MPV17L2, ZNF264, PKM, SNX33, PHF5A, IL17REL, H2BC4, EIF2AK2, MIR4488, C2orf76,
NPAS3, BTD, P2RY1, BTG2, SNORD82, CNOT8, INHBB, PALD1, SLF2, DIPK1C, VSX1, PCDH1, MAP2K2, RBP4, UBE3B, NDRG4, FCF1, IKBKG, IGLL1, SNHG10, TMEM63C, H2BC8, GLIS2, GLTPD2, MIR3978

Gene set: H4K20me1_H1-hESC_hg19_1
